Factor: Ago2 (argonaute RISC catalytic subunit 2)
Species: Mus musculus
Database: ChIP-Atlas target genes
Method: ChIP-seq peaks within 1 kb of the transcription start site, averaged over public experiments; at most 1,000 genes are listed

Genes ranked by mean peak score (13):
- Asmt (acetylserotonin O-methyltransferase)
- Sspn (sarcospan)
- Pgk1 (phosphoglycerate kinase 1)
- Oasl1 (2'-5' oligoadenylate synthetase-like 1)
- Eef1a1 (eukaryotic translation elongation factor 1 alpha 1)
- Eif4ebp2 (eukaryotic translation initiation factor 4E binding protein 2)
- Relt (RELT tumor necrosis factor receptor)
- Bod1 (biorientation of chromosomes in cell division 1)
- Rhox8 (reproductive homeobox 8)
- Speer4f1 (spermatogenesis associated glutamate (E)-rich protein 4F1)
- Dux (double homeobox)
- Speer4f2 (spermatogenesis associated glutamate (E)-rich protein 4f2)
- Hspa1b (heat shock protein family A (Hsp70) member 1B)
